# untitled

Organism: Mus musculus
Source: PANTHER Pathway, Enrichment Map gene sets
Note: members projected from human orthologs

Genes (3):
Skil, Rela, Tgif1

Identifier: P06664
